histone H2BS36 kinase activity (GO:0140823)
Mus musculus, miEAA, GO Annotations indirect mature

microRNAs (8):
mmu-miR-101b-3p, mmu-miR-144-3p, mmu-miR-291b-3p, mmu-miR-340-5p, mmu-miR-350-3p, mmu-miR-451a, mmu-miR-669f-3p, mmu-miR-875-5p
